# Acromicric Dysplasia

Organism: Homo sapiens
Source: DisGeNET, all sources
Class: Congenital Abnormality

Score 0.3 or more (5):
FBN1, LTBP3, ADAMTSL2, SMAD2, TGFB1

Score 0.1 to 0.3 (12):
- SNHG14 (small nucleolar RNA host gene 14)
- NDN (necdin, MAGE family member)
- SNRPN (small nuclear ribonucleoprotein polypeptide N)
- MKRN3 (makorin ring finger protein 3)
- HERC2 (HECT and RLD domain containing E3 ubiquitin protein ligase 2)
- MKRN3-AS1 (MKRN3 antisense RNA 1)
- NPAP1 (nuclear pore associated protein 1)
- MAGEL2 (MAGE family member L2)
- PWAR1 (Prader Willi/Angelman region RNA 1)
- SNORD115-1 (small nucleolar RNA, C/D box 115-1)
- PWRN1 (Prader-Willi region non-protein coding RNA 1)
- SNORD116-1 (small nucleolar RNA, C/D box 116-1)

Score below 0.1, mostly text-mined (4):
- EGF (epidermal growth factor)
- HSPB3 (heat shock protein family B (small) member 3)
- ADAMTS1 (ADAM metallopeptidase with thrombospondin type 1 motif 1)
- ADAMTS10 (ADAM metallopeptidase with thrombospondin type 1 motif 10)

UMLS: C0265287
